interleukin-17 receptor activity
Homo sapiens, Harmonizome dataset GO Molecular Function Annotations 2023

Combining with any member of the interleukin-17 family of cytokines and transmitting the signal from one side of the membrane to the other to initiate a change in cell activity. (Gene Ontology, GO_0030368)

Link: http://amigo.geneontology.org/amigo/term/GO:0030368
Set type: molecular function
Association: gene-molecular function associations from curated gene annotations
Measurement: association by literature curation

Genes (8):
IL17RA, IL17RB, IL17RC, IL17RD, IL17RE, IL17REL, IL27RA, IL6ST
